Organism: Homo sapiens
Source: miEAA, miRPathDB WikiPathways mature

microRNAs (2):
- hsa-miR-22-3p
- hsa-miR-5000-5p

microRNA set: Dopamine metabolism
